FOXO3 (forkhead box O3) (part 3 of 3)
Homo sapiens, GTRD 20.06

Method: at least one ChIP-seq meta-cluster of the factor in the promoter, -1000 to +100 bp from the transcription start site

Bound genes, continued:
SPINK5 UBE2Z HNRNPM MRPL50 CALM1 PPP3CB RBBP9 NXPH3 COX10-DT NABP2 PMPCA RNA5SP21 RN7SL736P MIR4734 PDE11A SMUG1 PWP1 KCTD11 PRPF18 FKTN FNDC10 WHAMM DENND6B ZNF608 ENSG00000270673
ENSG00000277599 GINS1 SFI1 KRABD2 TAF9B ANKRD40 CRLS1 DNAJB1 ATXN7 ZNF114 TRAK2 DNASE2 APBA3 NDUFS6 EGLN2 YIPF3 FDXACB1 HNRNPK PTPN4 ZCCHC9 PTBP1 TMEM237 RNU6-433P AC015813.1 COX7C
ENSG00000227540 ANAPC15 CDAN1 NIFK ERI3 CAMLG LURAP1L ABR MED6 LRRFIP2 STAM-DT DPY19L4 APEX1 ARF3 PERP RPL26L1-AS1 TMEM250 SYT8 CREBBP ENSG00000259867 LRSAM1 TBCK TSC2 STARD4 PIGO
LINC03100 BRMS1 SPACA5 ENSG00000276718 LIN52 LOC105373974 CBX3P2 DPH3 MIR5707 TGFBR2 NEU4 YPEL1 HDAC8 TTC12 ATOSB UBE2W ATP1B1 SKAP2 HNRNPH3 ENSG00000230658 C8B H2AC4 ENSG00000270876 ENSG00000280040 CCDC71
LIG4 MCHR1 EHBP1L1 ZNF397 WDR5B CCDC107 PSMB10 LINC02175 GABRE H2AZ2 ENSG00000242759 ABCA11P SNRPB2 ARMC12 RFNG ABTB1 SLC35A5 PI4KAP1 MIR4767 LINC00869 COLEC11 CC2D2B HTR5A CKAP5 AC018926.2
PIGBOS1 IFT54 PELI3 IGHMBP2 PTEN MAP3K10 CFAP36 AC008763.1 ZNF79 AC103591.3 ZNF503-AS2 CDH13-AS2 LSM6 UBAP1 ADAMTS6 ACBD4 MRFAP1 CUL3 CDK5RAP2 SDHAP3 TPI1P2 LAMA3 DUSP1 ZFTRAF1 SLC38A4
PHLDB3 TMEM183A ENSG00000273106 RNU1-2 POLE3 H2BC10 TNFSF12 THSD1 ENSG00000250349 AMD1 SLC39A3 RPL9P14 QRICH1 ENSG00000266929 PPT1 PEX1 RNF38 STX8 HTT-AS GNL3 SCYL2 MBP ENSG00000230555 UFSP1 FAM234A
ZNF710 PDHX MRPL16 NVL ODAM MICOS10-DT DZIP1 VBP1 MEIS2 PPP4R3A AL592295.4 SLC71A1 ENSG00000272617 NDUFS7 SERP1 BAD EPM2AIP1 SYT7 CRACR2B SREK1IP1 TBC1D31 CACNA1H ZNF827 NEK1 Z82244.2
NUF2 RAB3C DDIT4-AS1 CLDN16 PTHLH DMAC2L CLPB RPRD1A GHRHR ZFAND5 REXO2 LYL1 RMP24 MDH2 SDF2L1 TRIM6 ATP5MF-PTCD1 ZNF3 LINC01549 LINC01775 ZNF274 BAIAP2-DT ENSG00000254699 ENSG00000223398 SPRY1
PHPT1 AC100778.3 LINC01909 ENSG00000270435 DNHD1 ASPNAT ENSG00000225511 AMMECR1L FAH ATP6V1B1-AS1 USP24 LAMTOR2 RBM28 MRPS31 RALGDS DNAAF1 DNAJC25-GNG10 PIGG SLC25A5-AS1 CDC42BPG DPP4 UTP6 NFYC ENSG00000231703 IKZF2
DNASE1L1 SPATS2L ATG13 CNNM4 AP2A1 WWP1 SMOX ENSG00000249249 AC025766.1 DHCR7 CYP4F12 AC108751.4 RARA LOC105370921 PIK3R2 ATP6V1G2-DDX39B H3C12 AC233280.1 ENSG00000225173 CD99 LIAS PPP1R8 CCT5 INTS6-AS1 FAAH
ENSG00000246560 ELN SLC25A1 NPM3 VPS29 PLCXD2 UBL7-DT CNPPD1 FOS TEX261 ENSG00000226200 AC116025.2 ADM SF3A1 ZFAND3 EMSY HSD3B7 TCAM1P PSMD12 LRP5L AC145207.2 NPEPPSP1 IER5L ENSG00000279035 RPS7
FN1 AP2B1 NAMPT-AS1 AC008667.4 RAB40B ENSG00000267001 EIF4E2 ABLIM2 POLR1G LRR1 PCBP1-AS1 ZNF329 CAAP1 AL357314.1 MIR6781 MRPS27 RPS29 RAB3D SERPINA6 RAB8A ZNF549 FXR2 OPLAH PDPR AC011450.1
AL365295.1 ANKRD36B PALM RNVU1-31 NTSR1 LINC00327 ENSG00000265008 ENSG00000273217 PPP1R10 C4orf36 TUBG2 AL358933.1 DNPEP-AS1 ZFAND1 C9orf85 ZWILCH VWA5B2 CKB PDSS1 MAP7D1 PWWP2A HMGCS1 CACNA1D KCNJ11 ATF4
PRIM2 COMMD3-BMI1 RNVU1-3 MND1 LINC02015 RNVU1-6 LBR FYCO1 CDK18 DNM1 ENSG00000238221 AC245052.1 IL4R AL139035.1 AKTIP EPHX1 SCAND1 ANAPC1 C12orf57 TDRD3 PRDM6-AS1 LENG8 ERBB2 SPCS1 CIAPIN1
ENSG00000282988 HS1BP3-IT1 LPIN3 ENSG00000273270 STK11 TMEM263 ALYREF ZFP41 LINC01962 AHCYL1 SRARP RPGR FAM8A1 ARFGEF1 AP5M1 BLOC1S5 ZNF892 SNORA24 SAMD4A ENSG00000237301 CAMTA2 FBXO45 ARVCF BIN1 MIR3189
RPL10A BASP1 RBM18 RNVU1-27 ENSG00000229862 FBXO22 NME2 ENSG00000215110 ENSG00000261884 ENSG00000255432 DYNC2I2 NEDD4L KRCC1 YPEL4 ERICH6-AS1 UBE2H CCT6B MMRN1 LRRC8B GSR SRSF2 RAP2C-AS1 STARD5 HGD ALDOC
ZDHHC1 ZNF234 FOXRED2 MTPAP UBA6 ELP5 AP001160.3 ENSG00000233547 SYS1-DBNDD2 AP000757.2 FANCB GJC3 HSPA2 MYO1A HLA-E PRELID3A TM4SF19-AS1 AL356309.1 SAP30 ZCCHC2 MSANTD2 ENSG00000225914 MED25 FKTN-AS1 MIR7973-1
ZBTB12 U8 RUSF1 PSMC1 AC001226.1 RREB1 SNX5 ZNF511-PRAP1 MSL1 NAA10 LMF2 ENSG00000261604 TRIAP1 C11orf52 ESAM-AS1 ACSS3 AC132872.1 AC073283.2 MGAT5 PSMA5 FNBP4 MCF2L CDS2 PYCR2 MCAT
RNF103 MT-TF TCEA2 UBE2Q1 FTH1 AC098934.4 ICAM5 ARCN1 ZNF350 LONRF1 ANKRD12 CERS2 RPL23 VPS11 FZD4-DT ENSG00000225981 LRP10 ENSG00000203441 AARS2 AC245140.2 TVP23C FBXL14 SCARNA16 EIF2B4 KANTR
ALKBH6 COP1 KIF1C ZNF91 RHOT2 SELENOM RHOB AC048341.2 ZMIZ1-AS1 COG8 ENSG00000275674 METTL1 AC091062.1 COPS7A AC114401.1 ENSG00000249673 NR2F6 ZNF821 DGKZ ENSG00000100101 GPX3 IFT52 DERA FERMT3 RTN4R
AC005486.1 APOA1 NPAS2 GATA4 SMIM12 HIVEP1 EFCAB14 GCAT ERMP1 SALL4 CXCL12 FAM184A MTG2 RBM5 AC009034.1 ZNF264 C1D NFX1 FAS MAPK8IP2 PTCD3 OSBPL11 IZUMO4 SPAG4 SNHG7
NT5DC2 ECD CDRT15P3 MPND ARHGAP24 TP53 MADCAM1 UBXN2A ADAMTS7P4 MED12 PTTG1IP ARFGEF1-DT SNX15 USF2 PGCKA1 RCAN1 AMBP LRMDA SLC50A1 ENSG00000260213 RNU5D-1 AC008735.2 SLC37A3 RUNX1T1 ENSG00000272104
ASNS UTRN ARID4A TNFRSF11A INCENP SOCS3 CLK1 DOCK2 TAF9 OLFML2B SCRN1 MILIP MANEAL ANKH AZIN2 ARAP1 SNORA73A FSIP2 DNAJB14 MTAP ENTPD3-AS1 TIMP3 KCNIP2-AS1 CLDN14-AS1 TANGO6
CDK4 ANK2 TMEM51 PIGK ENSG00000224418 UBE2E3 NR1D2 STT3A-AS1 CSAD ENSG00000254333 SPOP LRCH4 TMBIM6 TJP2 URM1 LOC100507053 BUB1B DNAAF19 MYNN LRRIQ3 DEMA1 ZNF232 SKA1 OSBPL8 OSBPL6
HAUS6 IVD TRMT1 ZNF217 ENSG00000245059 RNF19A TMEM222 HMMR SLF1 SH3BP5L COPS5 GLMP POLR2D RNU5B-1 RPL10 ZNF778 THUMPD2 CLIC5 TREX2 STXBP4 YTHDF2 RAPGEF2 ENSG00000235280 IGF2 DIAPH1
LRRC37A3 CHST3 ATG12 H2BC18 CTSC AVIL CCDC144NL NALT1 GVQW3 FRG1HP GON4L GNG7 ATF6 APOC2 FBXO10 LOC124907890 LLPH-DT ACY1 PRKAA1 AC051619.8 NELFCD MARCHF10-AS1 UGP2 DKC1 SNORD84
SEPTIN2 LHFPL2 YWHAE ENSG00000225979 ITGB5 CSNK1G2 NFKBIA INTU TUBD1 RAB11FIP3 EPO AC005332.4 EIF4G3 SLC6A4 BRD4 G3BP2 MROCKI ENSG00000244627 SBF2 GFM2 AL591845.1 IL1RN CCDC38 KRT10-AS1 TLCD1
CASC11 HAPSTR1 ITFG2-AS1 CCL15 TMEM45B AC073896.4 UQCRB SLC38A1 H2BC1 AC012409.1 ENSG00000266997 ATP6V1B2 EFTUD2 SCARA3 DAPK2 ADAM15 ACER2 PRND ITIH2 PIP5K1B ENSG00000277524 MEX3D CYB561D2 SMG1 RNVU1-24
RBX1 MORF4L2 SLC29A1 CPN2 MLLT6 CENPK EDN1 EP300 ACAD10 SERINC1 TXLNGY PRIM1 DHX37 MORN2 TMEM39A VPS13B-DT BLTP3B-DT MAGEF1 LCMT1 MIR153-1 TAF1 SHCBP1 ENSG00000228327 ZNF446 VPS8
FPR1 ANP32E VWA7 RPAP3 CTR9 FAM50B L3MBTL1 CSNK2A1 FAM3A NDOR1 NXT1 PIERCE2 MC5R ARL6IP1 RBM4 MAMSTR TM9SF4 STUM NXN SLC2A4 CCT4 Y_RNA DDX18 AL009181.1 MFNG
PARD3B TSC22D2 IER2 ZNF45 DNAL1 BTBD3 CDPF1 RAB3IL1 MTOR RPF2 SH3D19 APOE HCRTR1 HSPA5-DT SMARCA1 ENSG00000224916 CYB5B ATF7IP PKD2 PPME1 NEXN HSD11B2 C1GALT1C1L AMER3 RNASE11
NUP107 B4GALT7 ZNF607 RNFT2 FKBP1A RNF216 ENSG00000236008 SCAP RNVU1-21 YIPF1 ENSG00000188223 GALNT4 CHPT1 TPI1 KIF9 CNPY1 TMED9 ELF2 AP001972.4 ARL1 POLDIP2 SMAD1 STK17B ALG2 MAPK6-DT
AC091133.3 DUSP3 ZSWIM7 ENSG00000280129 SMG7 MYCN BAHCC1 MTIF2 ENSG00000213228 NXF1 KLHL27 SCAMP1-AS1 AC016257.1 ENSG00000255139 RPL7 CDK3 H1-5 SRRD TUBB8 STX10 MSANTD2-AS1 CA5A ENSG00000272273 ARID1B PNRC2
ARF5 BSCL2 TMEM147-AS1 AC100835.1 LOC102724877 FAAP100 DCUN1D3 GLB1L GREB1 POLL HMGN3 UIMC1 GATAD2A DDX47 CPEB2 ZBTB37 MRPL35 GTF3C6 ENSG00000247699 MOB3B ENSG00000273734 CALM3 E2F3 GPR107 BHMT
PSMB1 DDC TSPOAP1-AS1 AC012676.3 ZNF271P MIR3124 AC134349.1 FKBP14 SOX18 ZBTB4 DNAJC25 ALAD STX18-AS1 CDC14B SH3TC1 LAPTM4A ENSG00000232098 PPDPF PAF1 KDM5B PSME3 MAGOH DDX23 MIR22HG ENSG00000245768
PDXP-DT DMTN AK6 DNAAF8 CASS4 MRPS26 CALR3 CTDSP1 PRMT5-DT ADAT1 LIN28B COL8A2 ENSG00000234678 ANKS4B CAMK2N1 DNAJC1 MAPK13 PDE4A SLC38A9 RPLP1 MRPS11 PRORSD1P ZNF776 RNU1-1 HSPA5
AC106874.1 KLC4 DHX35 ZFP91 HOMER2 TRPT1 MCL1 NR1I3 COMMD4 SOD2 ERV3-1 LLPH USP21 OSBPL9 DIXDC1 TBC1D5 UBA2 RNU4-2 ENSG00000255121 ALG8 PPP1R2 RPL7A ENSG00000224157 MAFK P3H3
MSTO1 FHAD1 GRM1 HEMK2 CCPG1 VPS41 TCP11L2 GATA2 RCOR3 ENSG00000273796 CAMTA1 BTRC SMNDC1 TSNAX NFKBIL1 ZNF26 NFE2L2 SDCBP2 IQSEC1 ZNRF1 LEMD2 ANKRD11-AS2 NFKBID ZSCAN26 ATP9A
SNURF PLIN2 ITGA6 GSTO1 GPR17 MIR191 SNORA21 ENSG00000273340 CDC37L1-DT ABALON ENSG00000225650 HSD17B6 AGXT TSEN54 SLX9 DPH5-DT COPZ1 MIR3143 FAM171A1 DET1 GPRC5B SNX30-DT GZF1 PCK2 CFAP206
SRFBP1 SEPTIN10 TNKS2 DSP SCAT1 ENSG00000140650 PMS2P4 ENSG00000164053 TMEM69 PTP4A2 AL359397.1 SNX31 DENND6A-DT PDE9A ZNF143 ENSG00000272384 POMT1 AC084809.1 GALNT10 RNU2-17P BRMS1L LUC7L WDR5B-DT LANCL1 PRDM15
ITSN1 MRPL10 SDCCAG8 ENSG00000276470 GNB1 PFKFB2 POLG ENSG00000228350 SLC35A1 OSCP1 ADAP1 TOP1 GAS5 EBP SPIN1 PEX12 RNVU1-15 RNU7-1 DUS4L ATIC ZNF574 ENSG00000259738 UBQLN4 CBX3 ENSG00000250222
CTBP1 PEX6 PER1 ATF7IP2 AC007250.1 ARHGEF17 PI4KB TMEM101 ENSG00000271119 ENSG00000235021 SYNE4 MIR4999 ENSG00000282836 ZSWIM1 CDKL4 JAM3 ENSG00000279584 TOMM7 GTF2IRD2B COMMD1 NASP ZCCHC4 ENSG00000172014 ENSG00000273049 ENSG00000259088
LSP1P4 ZNF267 PERM1 GTF2A2 PTCHD4 RELL1 HDLBP NUDCD1 ENSG00000230084 AMDHD1 SLC12A6 MKI67 TAF8 UFL1 UBASH3A CHMP3 DYNLT2B MED22 SPSB1 ZNF169 EEF2 SESN1 SANBR ENSG00000223635 EGLN3
AP004609.3 VSIG10 ATG4D GPR6 CAPZA2 SORL1 SNRNP25 PTMA RANBP3-DT TMEM212 DDX41 PPFIA1 ZNF704 COQ9 ENSG00000228616 SPG21 RPL17-C18orf32 ZNF28 PANK4 LOC101928565 HLCS-AS1 ASH1L ENSG00000229167 NOC3L RPL21P122
WDR27 ACP1 AGR2 RRBP1 SCAF1 TMC5-AS1 ATG5 IMPA2 GRB7 ARHGEF12 COPS6 MRPL57 ENSG00000142539 NUDT9 APIP UBL5 USP48 SELENOV GLUD1P2 TM7SF2 RNU6-287P TRIM28 EEIG1 ZC3H12A GRWD1
LRRC37A5P ZMYND11 BRCA2 CAPG ENSG00000230695 ST3GAL2 TDRD7 U2AF1L4 CCDC24 PLOD2 SLC7A7 HS3ST5 H2AZ2-DT PURA MIEN1 PDZD8 IMPA1 SH3BP4 PNPLA7 AGAP1 BCLAF1 AL139317.3 PUS10 RPAP1 LMBRD1
ZBTB46 PPP1R3D PPP1R18 NPPA-AS1 TMEM150B SLC6A14 LINC01089 NPHP3 ZNF706 SLC38A2-AS1 PDZD9 ENSG00000263934 NBEAL1 RPL12 TRMO CACUL1 CDH17 MRPS33 WARS1 POMGNT2 LRP4-AS1 AIG1 GUSBP1 AC142472.1 CEP104
GDF9 C16orf46 EEF1A1P23 JUN SLC30A1 MAP2K5 GLTPD2 ENSG00000267750 ENSG00000215838 ENSG00000253882 RPS6 LOC105371083 CHIT1 INTS10 SERPINE2 ENSG00000216331 CYP4V2 TMEM50A WDR77 SF1 MCEE BRCC3 GUCY1A2 TATDN1 TRADD
LIN54 CARMIL1 SACK1H PPIAP68 HIPK1-AS1 SYNCRIP XRRA1 NR6A1 SUMF2 MAT2B TGDS ENSG00000279122 CEP20 IMPDH2 GOPC KLHL25 AGPS-DT FAM47E CDKN1A ENSG00000279799 KDM6B ZNF692 ZNF689 VPS53 NR2F2-AS1
TMED6 MEX3C LOC124900217 MTERF4 INPP5K BAP1 RNU2-2 FUNDC2 TRAPPC5 SNORD43 CSRNP2 PTOV1 UNKL-AS1 SGK2 FBXO15 HS3ST3B1 ENSG00000197536 RNU7-27P KPNA6 PPP1CA CCM2 NFATC4 NCEH1 SGCB GEMIN2
ENSG00000283627 LPCAT4 ABCB7 TUT1 DNAJB11 LINC01970 Z93930.3 ZFX-AS1 RRS1-DT DERL2 ENSG00000269921 ABCD4 ROCK2 TAL1 ABHD13 FGGY SRRT LIN9 DUSP11 MOB4 ENSG00000226242 AC108134.2 ZC3H10 Z93241.1 HSPA12A-AS1
AC008592.2 MEF2D ATP5MC1 LOC101927572 PALM3 ANKRD44 Telomerase-vert UBAC2 MIR4522 PRKD2 SOBP COQ8B AL390294.1 IL13RA1 SAFB2 SNORD54 RBM12B LOC101927609 PRRC1 ABHD14B ENSG00000257489 CNTLN CYB5D2 SNORA16A ZNF263
LONRF3 HPN ACTN4 ZNHIT1 AK1 THBS4 GTF2H4 OSGEP LINC02772 RAB11B MGAT4B VPS37D H4C2 ENSG00000267335 NR2C2 METTL18 ACTL6B SAP18 ATP5MC3 AC009812.1 ENSG00000269580 VASP ITIH1 LOC105369167 CNOT9
SNX12 ACOT7 RBM43 YTHDC2 CARNMT1 ERVK3-1 AL132857.1 ENSG00000232788 YY1 ALDH3B1 TEAD1 ENSG00000248461 GRHPR HLA-DMA RNU6-323P MRM1 ZCWPW2 ANKAR ENSG00000272741 TNFRSF1A CACFD1 LCMT2 MIR759 TTLL9 BBS7
COL27A1 SMIM22 AGPS IFNAR1 PDS5B LOC729732 RHOBTB3 NCLN POM121L2 ENSG00000215447 ZNF433 CCDC157 CMTM7 DENR ZNF614 AL591222.1 CIRBP POLR1A HYPK AC025165.4 CRYZL2P-SEC16B GYS1 PRXL2A RAD17 ZRSR2
ENSG00000234816 ENSG00000227634 FOCAD-AS1 NARS1 CREBRF TBCCD1 ENSG00000257512 AC007637.1 SACM1L PHF2 SLC25A15 H3C6 ENSG00000188002 RNU5E-6P FANCA ZNF316 ENSG00000273004 ATP10D RNVU1-4 CEBPB-AS1 NPW INPP5E TIMM23B CERT1 ENSG00000233058
CBR3-AS1 YES1 R3HDM2 CES5A AC145124.1 PPP6R3 CHAC2 TSPAN10 EOGT IGF2BP2 EFCAB7 SEC14L1 SKI HNRNPU EPS15L1 LOC124902453 BBS12 SRRM5 RPUSD2 IQUB LGALS3BP AL451085.1 MCM4 RASSF8 ACAP3
PSMC3IP SNORA78 AP000769.2 FOXQ1 FARP2 TMEM192 IGF2BP1 HSDL1 KMT5A OAF SLC38A6 TASOR2 DHX15 ENSG00000249240 RASGRP3 EEF2K ENSG00000242073 HMCN2 SUPT4H1 JAG2 ENSG00000283224 ENSG00000236617 CTSB NMRAL1 RNF183
ENSG00000266575 KLF16 MYO1H ALDOA ZNF324B COX20 COG6 BTG2 SGO1 ID2 CCL20 AC083900.1 MIGA1 NEMP2-DT ENSG00000272162 KCNJ10 MAIP1 SNORA3A ELAC2 PNPLA3 SNORA13 THAP9 SSR3 TMEM117 CAPZA1
ZNF514 MIR638 ECI1 HEPH GTF3C5 ENSG00000259522 UHRF1 PPP3CA-DT PPIE PXK NDUFAF1 INPP5D ENSG00000237436 MICU2 BOLA1 MPDU1 SSR2 MCMBP SNORA14B SH2D3C ENSG00000169084 MAB21L3 RFC4 TMEM198B WIPF2
SERPINA7 ENSG00000181135 NCAPH ENSG00000230216 PSMD5 RABAC1 DUSP4 AC003102.1 ENSG00000224366 POLG-DT RAD1 ZNF621 Z98752.4 ZNF844 TMBIM1 KALRN LINC02980 SNX16 PRDX6 NR2C2AP VRK1 ENSG00000215790 PIK3CA ENSG00000258677 DHX57
B9D1 PCDHB16 LINC00355 SNHG3 NPM1 ARHGAP4 UBAC2-AS1 YAF2 PSMG4 MED23 MCM3AP-AS1 HMGN3-AS1 PELATON ANGPTL8 SH2D4A TYMP MINDY2-DT DLG5 S100A16 ENSG00000278952 ENSG00000257341 ZMYM5 SIRPA WDR11-DT ENSG00000262801
ENSG00000272752 BRI3BP FNIP2 BTF3L4 CHEK1 CSTF2 COXFA4L3 PHF23 CPLX2 ACOT13 ENSG00000231154 TLE6 YJU2 ENSG00000260170 NFIA COMMD3 TAF11 MEMO1P4 PRKAA2 EPHB4 CDK5 NEURL3 VAPB TMED7-TICAM2 AL662844.4
CKAP2-DT ENSG00000269139 WBP11 SEC22C KAZALD1 STMN3 XPO7 ENSG00000267282 ZBTB20 CFAP263 UNC5B RAMP1 ZNF699 CHERP CTU1 TNK2 DNAJC11 KYNU SMARCD3 MYOM1 SS18L2 CLASRP GNL2 ACSM1 ZNF484
LINC01770 PREX1 TRIM45 LIMS1 BFSP1 XYLB ANO6 ADCK1 LOC105372435 PIP4P1 GLRX UBE2D3 AGO3 CCAR1 ENSG00000269352 TMEM216 TMCC1-DT GGACT ENSG00000267110 MED15P9 RNF170 AC243585.2 ABCA2 EXOC3 NDC80
AJUBA OTUD4 NFKBIZ DOK6 ZNF189 ZNF596 CCDC88C-DT EHF MOK MRPS14 FAM86C2P MEPCE ENSG00000283563 PRDX1 ENSG00000224647 ENSG00000280152 NUDT22 KRTAP3-1 BISPR CTNNA1-AS1 TP53I13 CORO7 PLA2G12A ENSG00000279865 CDKN2AIP
PSAPL1 LINC02352 APOH BACH2 GHET1 SBDS TM9SF2 ENSG00000216775 RAN CSNK1G1 AC008764.6 CMC4 SLC15A4 AC090229.1 ZNF251 PMS2P3 IL12A USP16 LRWD1 TUBGCP6 POLR2L SCMH1 BMI1 SRA1 DSCC1
TAF2 WFDC3 PRMT5 OCIAD1 TMX3 ARHGAP18 MERTK CRYBB2P1 AFG3L2 SPRY2 PBX2 ARL4A KCTD21-AS1 ANKRD13A NPDC1 RBIS EIF3A BCKDK ACVR1C TLE1-DT NSUN5 DNAAF10 PSORS1C1 ZSCAN30 CIB1
RFX1 AC090360.1 LINC00240 TNRC6A DNM1P46 DBP AVEN DHCR7-DT SP8 SDHAF2 HEG1 RPA2 ZNF391 JRKL FBXO2 KDM3A ESAM ZFR APOB TMEM64 AL499627.1 AC068675.1 LRP1 HNRNPA2B1 ABHD17B
SLC2A8 SLC66A1 POLE MRPL18 TIMM44 PRSS56 ZBED3-AS1 MIR3187 ATP6V0E1 ENSG00000279253 NHERF1 ZMAT2 ENSG00000236643 PITX1 FLVCR2 ZNF589 ENSG00000236107 COQ2 ZNF542P ARHGEF28 ISG20 FBXO38 FAM156A POFUT2 TRIM13
AASDH FBXO24 IP6K2 ATE1 TWF2-DT GPS1 TAFA5 THAP7 HECTD1 MAGED2 SERTAD1 ENSG00000260342 PPP1R9A RTEL1 PDE6D LOC124900339 TBC1D32 TM2D1 SERPINA1 HGS CACYBP TGFBR1 RFXAP RETREG2 SLK
MIDN SPAG7 STN1 BICDL2 TEAD4 SYDE2 SNORA57 SARS2 P2RX4 TMEM255A SLC43A2 IFRD2 HPS5 ICE2 DCAF1 POLR2J COA4 ENSG00000234494 VOPP1 ENSG00000255198 MIR4437 MTUS1 KIF18A FGFR3P6 SEC23A
ENSG00000182912 MRPL4 GRIN2A SDHD VARS2 PSMB6 MLYCD AC004825.2 HSBP1 MMS22L YME1L1 YWHAQ AC013394.1 TRNAU1AP ACKR2 MIR4500HG PPP1R7 AKAP9 IGSF8 KDM4C TNPO3 SVIL MIER2 CRYZL2P AC011363.1
EPC1-AS1 B3GAT3 PGM5 SPAG16 REEP3 TAOK3 AL121894.2 OTULIN-DT ZNF747 TRAPPC2B DNAJA2-DT RNASEH2C EPOR PXN-AS1 NGDN NAPA RIDA CDC45 POU4F1 UPP2-IT1 NSL1 NDUFAF6 UXT-AS1 PRKCZ CPSF4
ATXN2 PTPRN2 ATP5MJ GTF2B ENSG00000279886 ATP6V0A1 GARS1 MAHAC PDE4C SQSTM1 ATG16L2 TIMM50 CDC27 ENSG00000225264 ARHGEF16 HAGHL PPP1R26 NPL FSIP1 ENSG00000215154 ENSG00000279742 RPL17 ENSG00000278144 BUD13 NCKIPSD
AGPAT5 COPS9 NDUFB9 INSIG2 NR1H2 TCFL5 CUEDC1 MDH1B ACAT1 ENSG00000256950 DMGDH TMPO MIR3678 VCPKMT NCR3LG1 C12orf76 RMI2 RC3H1-DT STAT1 PLPP3 SMTN PPP2R5C EXOC7 SAMM50 PEDS1
FCGRT SAMD11 MPI AC011374.1 COX18 CBLN3 EPM2A-DT EML2 CXCR4 MRPL20 ENSG00000267676 HMBS RHOF NOL12 RANBP2 PTPRK SYNRG FAHD2A SPATA1 ADPGK DCUN1D1 ATF2 CARD8 IFT122 PI4K2B
ENSG00000257818 PSMD2 MDM4 AC114956.3 AL445645.1 EPN1 ABCF1 ENSG00000275395 DPH2 DNMT3A RAD9B AC126773.6 RERE DPY19L3-DT AC004233.1 CTU2 AL392172.1 SLC49A4 HERC3 AL360270.3 FCF1 TMEM134 RGN NDUFA11 ZNRF3
PANK1-AS1 DENND1A HSPA2-AS1 FLOT1 LOC124904631 EGR4 SGSH SMIM30 FBF1 PLEKHA5 SPIN2B LY6G5C THAP1 ZC3HC1 BCL2L14 CEP76 ENSG00000220804 ENSG00000275386 TTF2 AC012306.2 ADIPOR1 GSTA4 MNT WSB2 ZNF524
AL139099.4 AC064836.3 INTS11 ENSG00000247317 ENSG00000223813 HMGB1 DIO1 SDHB HAPLN1 BBC3 THG1L PRPF39 UTP14A TSN TGFBI ASGR2 DSG2 DCAF6 ZNF385C ENSG00000267598 CCND1 PRKY PRPF39-DT MPDU1-AS1 PRKCZ-DT
ZNF195 MRGBP CLUL1 BICD2 SMPD2 C11orf71 CDH24 PSENEN MRPS18A CHD9 TCIRG1 GASK1B-AS1 ENSG00000229388 TIPE2 SCLY MCM7 DNAJC28 TTI2 ITGA5 ANXA4 ENSG00000232202 ENSG00000261067 GNG4 TMEM87A KIF13B
KLHL12 MIR4429 C19orf44 RSRC1 CDV3 IKZF4 AP3S1 KLHL24 ENSG00000280187 CPS1 QRSL1 SNORC ZNF605 RBM26 NUP93 SLC60A2-DT CDYL-AS1 AC012313.7 ZNF395 ENSG00000258446 BICRA-AS2 SNX7 SNRPF SNORD121B ENSG00000272525
TP53I3 ZNF629 FMNL3 ZHX3 ENSG00000223508 NFRKB LRRC1 ZSWIM8 AKT1 RNF144A PARP1 CIAO3 DTD1 ZNF331 NKD2 H2AC20 PMS2CL PURPL UBR4 GOLM2 CCDC77 TSLIG3C EXOSC8 KHDC4 AC005224.1
H4C8 TECR CCNK NFATC2 LPGAT1 TNFRSF10B ENSG00000226435 CHCHD7 FKBP4 CCDC171 SSTR5-AS1 MIR3613 LOC101928053 OTOP2 STX18 FPGT MRM3 MYO1D PHB1 MEIS1 NUP155 ENSG00000197099 NME6 FGF9 F11
LOC105379327 SAMD3 LINC01140 ENSG00000233098 MIR1538 LINC03014 TRIM38 TK2 AP000692.2 ZNF283 F10 OS9 ZBTB8A SMC6 SH3YL1 PRKAR1A SMARCD2 DLGAP1-AS6 PDRG1 PRR5L POLD2 SNORD13 LRRCC1 FBXL4 ENSG00000269968
PPCS RASGRF2 WDR74 RIOK2 ABT1 H2BC21 UQCRH STARD10 AC092941.2 TM2D2 WASHC2A DNAJC4 RNU6-1309P H3-3B MIMS2 VPS13D FCER2 SMURF1 RAB2B AKIRIN1 ENSG00000272277 MIR210 DTX3 LEO1 SPIRE2
LY6S-AS1 ZNHIT2 SLC9A1 ADAM9 STK11IP SART3 PCDHB2 NAA20 MRRF AHRR TOMM5 USP2 ACSS1 ALAS1 IQCB1 PRDM8 MAD1L1 AIPL1 PBX1 MAP4K2 FEZ2 AC067930.1 SLC14A1 AGPAT3 ARFIP1
ITM2B AL356310.1 MOB3C ENSG00000264668 CCDC88A SGSM3 ENSG00000275688 ADD1 TMEM260 RNF6 TPH2 ENSG00000280426 AP5S1 LUC7L2 NFIB FBXO11 LINC00216 APOA2 CCDC82 FLJ30679 AURKAIP1 TMC4 GZMM LRRC59 RPL21
LOC124903567 PCCB HSP90AA1 PKMYT1 DGKI ENSG00000229291 TOMM22 LRPAP1 PYURF TMEM234 FTCDNL1 TAFA2 L3MBTL4 MTRR ATP6V1A GULP1 KLHL11 ZNF25-DT SNORD35A AC092143.2 CREB1 HCG9 MAZ RASSF4 ZMIZ2
ACIN1 SNX30 PLXNB3 SECTM1 MAPK1IP1L UBAP2 B4GAT1 MIR4421 RBM15-AS1 MOV10L1 ENSG00000206120 ENSG00000235354 SAT1-DT MEF2C TMCC1 MCOLN1 LHPP PRXL2B ARMC8 PGF KHDRBS3 B4GALT3 S100A10 ADH4 TNIP1
LGALSL TRNT1 LOC124902769 THBS3 MRPS22 GSTO2 CLK4 RN7SL382P ENSG00000260992 OAZ1 MRAS PRKD3 GMEB1 IRAK2 IPO11 LINC02410 FARSA IGLV1-51 ELAPOR1 MCAM RBM19 MON2 TIMM29 LRRC47 BTG3
IER3 KDM6A KISS1R ENSG00000245552 MTF2 PLK1 CCDC186 MIR549A ENSG00000269145 GDF15 AMDHD2 RPL34 ATP11C AIFM1 ZNF221 COLGALT1 NFE2L1 CHN2 C11orf21 RBAK CCDC7 PAFAH1B3 LRAT VPS52 SNTB2
TFRC MTMR4 AHDC1 ENSG00000238123 ZFP64 KMT2A SMG6 ATP5PO RGS9 ENSG00000154874 BDH1 LINC02236 LRIF1 TNS2 LPXN BLOC1S5-TXNDC5 CITED2 ALG1 FBXO9 RRP7A GCLC ENSG00000261514 RBM7 CENPV LPIN2
ENSG00000260420 RPS6KB2 CITED4 C6orf47 ENSG00000258924 PLEKHB2 LRGUK EBAG9 CYTH2 CD8A PIBF1 SMPD3 AC091965.1 ATXN2L ANK1 ENSG00000236200 AL109933.1 ENSG00000253196 GNB2 HID1 FHL1P1 RNF103-CHMP3 RERG NFYB TXNRD2
ZC3H18 PAXIP1-DT ENSG00000233975 FNTB CASTOR3P SNX10-AS1 VMP1 XBP1 APOC1 SLC44A1 MARK4 AC009961.1 GOLGA4-AS1 UBE2D1 ZNF280C ZNF260 PIK3CA-DT AC017100.1 BMPR2 SFXN3 EIF1AX THOP1 AMZ2 NEURL4 ENSG00000253720
POP1 EDAR RNU12 TMEM127 TBK1 FAM117A PDGFRB MVB12B FAM20C GYPA PACS2 B4GALT4 SOD1 RAB3GAP1 NFU1 LOC124904363 ANAPC16 DALRD3 BICDL1 PA2G4 GALNS RIMS3 GARRE1 ENSG00000258539 ARID3B
ENSG00000233170 ABL1 TRIM23 RPS6KC1 AC016831.1 MGME1 PNP FDXR MARCHF2 ENSG00000253320 UQCC4 SETMAR CDKN2D LNPK MRPL36 LRRC71 ITGB4 AAAS ENSG00000226767 TBC1D8 SLC30A3 CCDC68 H2AJ R3HDML-AS1 ENSG00000244167
ONECUT2 MIR4479 SLC37A2 TMEM52 ELF3 DPP3 CEACAM1 ENSG00000226853 HEATR6 PPP2R5A NOC4L CENPC DLX4 H3C7 ZNF48 SEPTIN7 IP6K1 ENSG00000241146 FASN HOXC10 RPL19 FLOT2 CHAMP1 LINC01511 EHMT2
GRSF1 USP11 BTBD9 RRP1B YJU2B SMYD3 C2orf68 ISLR2 LNCMB1 HTT ENSG00000280247 RECQL4 TREX1 AP2M1 RIC8A NR4A2 DUSP9 C2CD2 CNOT6L C1orf56 FAM227B ENSG00000206417 PBRM1 BORCS7 TMEM50B
CSNK1E STAG3L5P ATG7 TPK1 SIN3A FER TCIM SSC4D NSA2 ENSG00000270344 XPO4 EIF3H SOWAHC ACACB B3GNT5 FNIP1 SAT1 SIRT3 XPNPEP1 AC145285.3 FRMD4B ESRP2 PPARA FBRSL1 WWC3
AL355001.2 MYCBP2 ERCC1 ENSG00000258881 TAX1BP1-AS1 TXNDC17 ENTPD7 RLIG1 BTK ENSG00000224277 ENSG00000275468 NEAT1 SLC5A3 MAFG NAT8 M6PR CNIH2 EMC1-AS1 RNA5SP456 POLE4 STAU1 PPP3CB-AS1 CUL4A MYH9-DT P3H4
MED8 ENSG00000130703 RNU6-781P GALNT2 CCDC144CP AL355482.1 GIT1 USP37 FAF1 GPS2 SLC38A12 TMEM14A ITPK1 YPEL5 MAN1A2 F7 AC009133.4 LYRM2 SYCP2 TDP2 FAM3B AL137802.2 HIRA FITM2 NARF
STUB1 SNORD33 ARRDC3 SREBF2 H2AC11 RASA1 PGBD1 DDX5 LMX1B ENSG00000261423 MRPS25 ANKRD31 FOXN3 ENSG00000272195 TCF7L2 PRKAB2 MRPL40 CA13 CAMSAP1 SLC35D4 AK3 DENND6A CPD RAD50 SCAND3
C2 GXYLT1 FSD1 AC013565.3 UBE2A TFEB GRPEL1 DVL3 PNCK TGS1 SMIM1 SEC1P SCD IRF2BP2 SMG1P3 KRR1 EIF3F CCDC57 RN7SL3 LRP5 HUS1 TGIF2-RAB5IF ENSG00000260498 ASXL1 ZFYVE16
TBC1D8B DCTN6-DT NUMA1 LOC388282 ENSG00000258186 FMO5 ATP6AP2 SLC23A2 GPC1-AS1 AC025271.3 ACTB SPATA17 SMYD4 ENSG00000273062 NUDT7 LYPLA1 MIR6825 CCDC122 BMS1P4
